EXOC3
Homo sapiens, Enrichr library BioPlex 2017

Set type: proteins that physically interact with the named protein or belong to its complex
Resource: http://bioplex.hms.harvard.edu/

Genes (27):
- EXOC6B (exocyst complex component 6B)
- EXOC8 (exocyst complex component 8)
- EXOC6 (exocyst complex component 6)
- KXD1 (KxDL motif containing 1)
- KIF3A (kinesin family member 3A)
- EXOC5 (exocyst complex component 5)
- RGPD5 (RANBP2 like and GRIP domain containing 5)
- PIBF1 (progesterone immunomodulatory binding factor 1)
- RGPD2 (RANBP2 like and GRIP domain containing 2)
- EXOC2 (exocyst complex component 2)
- DTNBP1 (dystrobrevin binding protein 1)
- KIZ (kizuna centrosomal protein)
- TRIP11 (thyroid hormone receptor interactor 11)
- GCC2 (GRIP and coiled-coil domain containing 2)
- MACROD1 (mono-ADP ribosylhydrolase 1)
- IFT20 (intraflagellar transport 20)
- BSG (basigin (Ok blood group))
- PKD2 (polycystin 2, transient receptor potential cation channel)
- KLC1 (kinesin light chain 1)
- EXOC4 (exocyst complex component 4)
- IL1R2 (interleukin 1 receptor type 2)
- SCLT1 (sodium channel and clathrin linker 1)
- EXOC1 (exocyst complex component 1)
- SDC2 (syndecan 2)
- CCDC136 (coiled-coil domain containing 136)
- EXOC7 (exocyst complex component 7)
- KLC2 (kinesin light chain 2)
